carbohydrate derivative metabolic process
Nakaseomyces glabratus CBS 138, Gene Ontology annotations

The chemical reactions and pathways involving carbohydrate derivative.

Identifier: GO:1901135
Synonyms: carbohydrate derivative metabolism
Parent terms: is a metabolic process
Child terms with annotated genes: fructose 6-phosphate metabolic process (3); fructose 2,6-bisphosphate metabolic process (3); aminoglycan metabolic process (2); amino sugar metabolic process (2); glycoprotein metabolic process (48); nucleoside metabolic process (3); nucleotide-sugar metabolic process (4); 2'-deoxyribonucleotide metabolic process (3); glyceraldehyde-3-phosphate metabolic process (1); ribose phosphate metabolic process (36); fructose 1,6-bisphosphate metabolic process (1); glucose 6-phosphate metabolic process (6); alditol phosphate metabolic process (4); carbohydrate derivative catabolic process (16); carbohydrate derivative biosynthetic process (81); liposaccharide metabolic process (8)
Aspect: biological process
Evidence codes: IEA electronic annotation

Genes annotated directly (2):
- CAGL0K08558g: acts upstream of or within, IEA
- PGI1 (glucose-6-phosphate isomerase): acts upstream of or within, IEA

Further genes annotated to more specific terms (116):
ADE2, ADO1, ALG2, ALG5, ALG6, ANP1, APT1, ATP1, ATP16, ATP2, ATP6, ATP8, ATP9, CAGL0A00209g, CAGL0A03366g, CAGL0A04587g, CAGL0B02233g, CAGL0B02794g, CAGL0B02981g, CAGL0B03014g, CAGL0B04565g, CAGL0C01727g, CAGL0C03894g, CAGL0C03916g, CAGL0C03938g,
CAGL0C03960g, CAGL0C03982g, CAGL0C04004g, CAGL0C04026g, CAGL0C04048g, CAGL0D01100g, CAGL0D01122g, CAGL0D03168g, CAGL0D03432g, CAGL0D05742g, CAGL0E03916g, CAGL0E04180g, CAGL0E04796g, CAGL0E05610g, CAGL0F00759g, CAGL0F03597g, CAGL0G01100g, CAGL0G04279g, CAGL0G07425g, CAGL0H02893g, CAGL0H06699g, CAGL0H07667g, CAGL0H07887g, CAGL0H09240g, CAGL0H09262g,
CAGL0I04378g, CAGL0I04444g, CAGL0I05698g, CAGL0J02244g, CAGL0J03146g, CAGL0J04378g, CAGL0J08800g, CAGL0J11506g, CAGL0K01705g, CAGL0K04235g, CAGL0K04499g, CAGL0K05027g, CAGL0K11297g, CAGL0L00979g, CAGL0L01243g, CAGL0L02365g, CAGL0L04422g, CAGL0L06556g, CAGL0L07172g, CAGL0L07216g, CAGL0L08096g, CAGL0L09581g, CAGL0M00220g, CAGL0M00484g, CAGL0M00528g,
CAGL0M05489g, CAGL0M05621g, CAGL0M05841g, CAGL0M06787g, CAGL0M06809g, CAGL0M07381g, CAGL0M10956g, CAGL0M12881g, CAGL0M13277g, CTS1, CWH41, FBA1, FBP26, GLK1, GND1, GPD1, GPD2, GPI14, KRE2, KRE5, MEU1, MNN11, MNN2, OCH1, PBN1,
PFK1, PFK2, PSA1, RKI1, ROT2, SCS7, SEC53, SOL2, SOL3, SUR2, TPI1, URA3, VIG9, VMA1, VMA2, VRG4
